PMC4881570 F2
Homo sapiens, Enrichr library PFOCR Pathways 2023

Study: PMC4881570
Set type: genes read from a pathway figure of a published paper
Resource: https://pfocr.wikipathways.org/

Genes (10):
CCN2 COL3A1 FOS IL6 JAK1 SMAD2 SMAD3 SPRY1 SRF STAT3
